MAP kinase phosphatase activity
Rattus norvegicus, Gene Ontology annotations

Catalysis of the reaction: a phosphorylated MAP kinase + H2O = a MAP kinase + phosphate.

Identifier: GO:0033549
Synonyms: MAPK phosphatase activity
Parent terms: is a phosphoprotein phosphatase activity
Child terms with annotated genes: MAP kinase tyrosine/serine/threonine phosphatase activity (14); MAP kinase tyrosine phosphatase activity (6); MAP kinase serine/threonine phosphatase activity (2)
Aspect: molecular function
Evidence codes: IBA biological aspect of ancestor; IEA electronic annotation; ISO sequence orthology; ISS sequence or structural similarity

Genes annotated directly (6):
- Dusp10 (dual specificity phosphatase 10): enables, IEA; ISO
- Dusp26 (dual specificity phosphatase 26): enables, IBA
- Dusp29 (dual specificity phosphatase 29): enables, ISS; IBA; ISO
- Dusp3 (dual specificity phosphatase 3): enables, ISO
- Dusp4 (dual specificity phosphatase 4): enables, IEA
- Styxl2 (serine/threonine/tyrosine interacting like 2): enables, IBA

Further genes annotated to more specific terms (13):
Dusp9, Dusp14l1, Dusp18, Dusp14, Dusp5, Dusp1, Dusp6, Dusp8, Dusp21, Dusp2, Dusp7, Ppa1, Dusp16
